endoderm development
Danio rerio, Gene Ontology annotations

The process whose specific outcome is the progression of the endoderm over time, from its formation to the mature structure. The endoderm is the innermost germ layer that develops into the gastrointestinal tract, the lungs and associated tissues.

Identifier: GO:0007492
Parent terms: is a tissue development; is a animal gross anatomical part developmental process
Child terms with annotated genes: endoderm formation (20); mesendoderm development (11)
Aspect: biological process
Evidence codes: IDA direct assay; IGI genetic interaction; IMP mutant phenotype

Genes annotated directly (12):
- foxa2 (forkhead box A2): acts upstream of or within, IGI with ZFIN:ZDB-GENO-080819-6, ZFIN:ZDB-MRPHLNO-050228-2 PMID:18394596; IMP PMID:18394596
- sebox (SEBOX homeobox): acts upstream of or within, IDA PMID:12397099
- fras1 (Fraser extracellular matrix complex subunit 1): acts upstream of or within, IMP PMID:22782724
- apela (apelin receptor early endogenous ligand): involved in, IMP PMID:24316148
- lsr (lipolysis stimulated lipoprotein receptor): acts upstream of or within, IMP PMID:18654634
- msna (moesin a): acts upstream of or within, IDA PMID:17993262
- med12 (mediator complex subunit 12): acts upstream of or within, IGI with ZFIN:ZDB-GENO-080819-6, ZFIN:ZDB-MRPHLNO-050228-2 PMID:18394596; IMP PMID:18394596
- wnt8a (wingless-type MMTV integration site family, member 8a): acts upstream of or within, IMP PMID:18585699
- s1pr2 (sphingosine-1-phosphate receptor 2): acts upstream of or within, IMP PMID:23318642
- mixl1 (Mix paired-like homeobox): acts upstream of or within, IGI with tdgf1, ZFIN:ZDB-GENO-070301-1 PMID:17026981
- yap1 (Yes1 associated transcriptional regulator): acts upstream of or within, IMP PMID:25313964
- fgf8a (fibroblast growth factor 8a): acts upstream of or within, IMP PMID:15509770; IDA PMID:17026981

Further genes annotated to more specific terms (25):
dand5, lhx1a, col12a1b, aplnra, tmem88b, dyrk1b, mapkap1, aplnrb, foxh1, eomesa, acvr1ba, net1, smad4a, rasl11b, tmem88a, pou5f3, osr1, cdh1, apln, hnf1ba, tdgf1, dusp5, pitx2, smad2, fn1a
